Organism: Macaca mulatta
Source: Gene Ontology annotations
Aspect: molecular function
Evidence codes: IEA electronic annotation

Genes annotated directly (2):
- LRRK2 (leucine rich repeat kinase 2): enables, IEA
- AMER1 (APC membrane recruitment protein 1): enables, IEA

GO term: beta-catenin destruction complex binding
Binding to a beta-catenin destruction complex.
Identifier: GO:1904713
Synonyms: APC-Axin-1-beta-catenin complex binding; Axin-APC-beta-catenin-GSK3B complex binding; BDC binding; beta-catenin degradation complex binding
Parent terms: is a protein-containing complex binding
